microRNA set: negative regulation of protein kinase activity (GO:0006469)
Species: Homo sapiens
Database: miEAA, GO Annotations mature

microRNAs (1):
hsa-miR-20a-5p
